# obsolete regulation of cAMP-mediated signaling

Organism: Danio rerio
Source: ZFIN single-gene phenotypes, by affected structure or process
Aspect: biological process

OBSOLETE. Any process which modulates the frequency, rate or extent of cAMP-mediated signaling.

Genes whose perturbation gives this phenotype (1):
- tsc2 (TSC complex subunit 2): (increased occurrence) tsc2<vu242/vu242> ZDB-PUB-200115-3

Identifier: GO:0043949
Synonyms: regulation of cAMP-mediated signalling
